# buspirone

Organism: Rattus norvegicus
Source: DrugCentral

Targets (21):
- Pgrmc1 (progesterone receptor membrane component 1): pIC50 5.471; membrane receptor
- Adra2a (adrenoceptor alpha 2A): pIC50 5; gpcr
- Drd2 (dopamine receptor D2): pKi 6.92; gpcr
- Drd3 (dopamine receptor D3): pIC50 6.92; gpcr
- Adra1a (adrenoceptor alpha 1A): pKi 6.86; gpcr
- Drd4 (dopamine receptor D4): pIC50 6.92; gpcr
- Htr1b (5-hydroxytryptamine receptor 1B): pKi 7.77; gpcr
- Adra1d (adrenoceptor alpha 1D): pKi 6.86; gpcr
- Adra2b (adrenoceptor alpha 2B): pIC50 5; gpcr
- Htr1d (5-hydroxytryptamine receptor 1D): pIC50 7.02; gpcr
- Htr1a (5-hydroxytryptamine receptor 1A): pKi 8.42; gpcr
- Htr2b (5-hydroxytryptamine receptor 2B): pKi 6.76; gpcr
- Drd5 (dopamine receptor D5): pIC50 6.92; gpcr
- Htr1f (5-hydroxytryptamine receptor 1F): pIC50 7.02; gpcr
- Adra2c (adrenoceptor alpha 2C): pIC50 5; gpcr
- Adra1b (adrenoceptor alpha 1B): pKi 6.86; gpcr
- Sigmar1 (sigma non-opioid intracellular receptor 1): pKi 7.32; membrane receptor
- Htr2c (5-hydroxytryptamine receptor 2C): pIC50 6; gpcr
- Htr2a (5-hydroxytryptamine receptor 2A): pKi 6.32; gpcr
- Htr7 (5-hydroxytryptamine receptor 7): agonist; pKi 6.4; gpcr
- Drd1 (dopamine receptor D1): pIC50 6.92; gpcr
